fatty acid primary amide metabolic process
Rattus norvegicus, Gene Ontology annotations

The chemical reactions and pathways, including anabolism and catabolism, by which living organisms transform primary fatty amides.

Identifier: GO:0062126
Synonyms: primary fatty amide metabolic process
Parent terms: is a fatty acid derivative metabolic process
Child terms with annotated genes: fatty acid primary amide biosynthetic process (1)
Aspect: biological process
Evidence codes: ISO sequence orthology

Genes annotated directly (1):
- Fabp1 (fatty acid binding protein 1): acts upstream of or within, ISO

Further genes annotated to more specific terms (1):
Pam
